sphingomyelin biosynthetic process (GO:0006686)
Caenorhabditis elegans, WormEnrichr library Coexpression Predicted GO Biological Process 2018

Set type: genes predicted for the term from their co-expression with genes already linked to it

Genes (33):
asp-19, cdk-11.2, ced-8, egrh-1, epg-4, epg-6, F18E3.10, F40F4.7, gcy-11, hse-5, imp-1, K11G12.6, lgc-19, lgg-2, mcm-7, pcn-1, prps-1, rnr-2, row-1, slc-17.7, sli-1, sprp-4, srh-301, srh-67, tbc-10,
thoc-3, tsp-12, twk-32, ubq-1, ver-1, Y105C5A.1, Y39A1A.17, Y94A7B.11
